# TP73 (tumor protein p73)

Organism: Homo sapiens
Source: ChEA3 tissue library, fibroblast
Content: genes co-expressed with the factor in samples of this tissue

Co-expressed genes (300):
RP11-368J22.2, GOLGA2P3Y, EVX2, OR7E129P, RP11-438N5.4, CNN2P11, RBMX2P2, BRD7P1, OR7E91P, MRPS16P2, RP11-18B16.1, RPS11P1, CKMT1B, RPS2, PVRIG2P, CDX2, SPDYC, E2F6P4, PRDM13, SPINK2, SHISA8, ANGPTL8, POU4F1, CLEC4F, GSTM3P1,
ABCC8, GBX1, NKX2-5, HOXB9, PARP1, RP11-552O4.2, NKX2-4, RP6-24A23.6, PDX1, SMIM45, RHOXF1P3, HOXD13, CTC-459F4.6, BARHL2, FLT4, GPR27, ZSCAN5B, AMOT, HS6ST2, IRS4, RP11-447G11.1, EN2, CD207, OR7E2P, CKMT1A,
HEY1, CDC25A, RBMX2P1, RAC3, RPS4X, LBX1, HAPLN2, HMX1, CYP4F32P, NUP62CL, LRATD2, RADX, CA2, KLHL3, GPC3, RP5-862P8.2, CDT1, HOOK1, RPL4, DUSP15, OLIG1, HPCAL4, RP11-668G10.2, CBY2, AC009237.2,
RP11-1G11.2, RPL12P21, CSPG5, RP11-677M14.6, PPIL1P1, BCOR, FOXN4, ZNF768, NUP210, TOMM20, DIPK1B, RP3-406A7.5, CDC7, DHFR, TUBBP5, ESX1, HELT, RNF138, EMX1, PROK2, RP11-533K11.1, RP11-162A12.3, EPB41, SERBP1, RBM11,
TDRD5, DPYSL5, RPL39, BMP7, COQ8A, CA8, MAGEA11, TAS2R2, ANKRD34B, RPL23AP80, ZNF711, NUP205, RP11-364B14.3, FOXC1, SNX10, SLAIN1, HNRNPA1, NHLH2, KLHL14, RHOXF1P1, JAG2, DSC2, CBX2, PRUNE1P1, ISYNA1,
RHPN1, CERS3, STK26, DSG2, NUP133, C2orf72, ARRB2, AC007326.9, TRAV18, RPRD1A, SACK1C, SYT9, BEX2, EEF1G, CPVL, NMU, RIMS4, COA7, RPS6KA1, RPL7AP56, SLC37A4, JPH1, ZNF77, CCDC63, RPS6,
CRYGD, AL589743.1, RACK1, ZCCHC12, CLEC20A, RP11-554D14.2, AGTPBP1, DUSP9, KLHL23, EXO1, DSC3, TSC22D3, NRARP, RPL36A, HTR3A, AFDN, DEAF1, MYO3A, AIMP1P1, HIC2, ZNF703, CUX2, COL2A1, DENND11, ZBED10P,
PPM1E, PRSS30P, RPSA, DDX11, CRYGFP, CTAGE14P, SLC6A8, IGLVIVOR22-1, CCDC117, RHOXF1, SLC44A5, MYBL2, UGT8, TICRR, MTRF1LP2, DADB-110M10.7, XXBAC-BPG32J3.19, RBBP4, ZNF204P, POLD1, PRAMEF19, ZIC2, CKB, MPP2, AKAP1,
VARS2, RRP1B, CDS1, FOXRED2, ANP32A, CDK18, TC2N, AC111200.7, PRSS50, OTX1, KHDRBS1, EZHIP, MCM4, MAPK15, PELP1, CSNK1E, MAGEB18, PRPH2, ENTREP2, OR9L1P, AC069513.1, MAGEA2B, RCC2, RPL24, ZBBX,
WNK2, TAF4B, MARCKSL1, VSTM2B, RP11-60C6.5, PAN2, CCNB1IP1, COCH, DSCR4, RPL7A, MCM3, FANCI, CDCA7, LRIT2, RP1-215K18.4, PYGL, H2BW1, MSX2P1, SMC1A, PNMA8A, CBLC, KRTAP10-5, MS4A8, ATG9B, TRIM52,
SERTM2, STOX1, TPD52, LCN6, PVALEF, PGBP, TCOF1, MYO1A, GOLGA8CP, CELSR1, MAGEB2, CELSR3, SYNE2, SSRP1, RPL3, SLC5A10, ADGRE4P, VN1R42P, BEX5, LTA4H, TMEM74B, RIOK3P1, POU3F4, PRRT4, CDH23,
FOXD4L4, RNASE9, C1QL2, AL049758.2, NALF2, MCM2, RP11-314A15.2, PABPC1L2B, INTS7, HM190170.1, GOLGA2P7, PHGDH, DENND1C, GLYATL3, RP11-983G14.2, GAS2L1P2, ENSA, MAGEB16, ZNF285CP, TBC1D22B, MAGEA7P, MROH2A, NOS2, FAM90A27P, ZNF480
